Disease: autism, susceptiblity to
Species: Homo sapiens
Database: GenCC gene-disease validity submissions
Identifier: MONDO:0020836

Genes (1):
- NLGN1 (neuroligin 1): limited (autosomal recessive, PanelApp Australia) PMID:30460678
